Organism: Homo sapiens
Source: Enrichr library BioPlex 2017
Set type: proteins that physically interact with the named protein or belong to its complex
Resource: http://bioplex.hms.harvard.edu/

Genes (16):
SLC39A8, SLC18A1, TPRA1, SPPL2B, HTR3A, SLC2A12, CHRND, ADGRG5, YIPF3, SLC15A1, P2RX2, PDCD1, SLC6A15, C3AR1, SLC1A5, SLC22A16

Gene set: SPPL3
